Organism: Homo sapiens
Source: Enrichr library Enrichr Users Contributed Lists 2020
Set type: gene lists contributed by users
Resource: https://maayanlab.cloud/Enrichr

Genes (43):
- VDAC2 (voltage dependent anion channel 2)
- KPNB1 (karyopherin subunit beta 1)
- PFKP (phosphofructokinase, platelet)
- NEDD4 (NEDD4 E3 ubiquitin protein ligase)
- DHX9 (DExH-box helicase 9)
- CYB5B (cytochrome b5 type B)
- UQCRC1 (ubiquinol-cytochrome c reductase core protein 1)
- NDUFB10 (NADH:ubiquinone oxidoreductase subunit B10)
- TXNRD1 (thioredoxin reductase 1)
- TLN1 (talin 1)
- TCP1 (t-complex 1)
- AKR1C3 (aldo-keto reductase family 1 member C3)
- FASN (fatty acid synthase)
- AKR1C1 (aldo-keto reductase family 1 member C1)
- HNRNPF (heterogeneous nuclear ribonucleoprotein F)
- RPS4X (ribosomal protein S4 X-linked)
- AKR1C2 (aldo-keto reductase family 1 member C2)
- RPS2 (ribosomal protein S2)
- KHSRP (KH-type splicing regulatory protein)
- RTN3 (reticulon 3)
- RPS5 (ribosomal protein S5)
- AKR1C4 (aldo-keto reductase family 1 member C4)
- FLNB (filamin B)
- RTN4 (reticulon 4)
- RPS20 (ribosomal protein S20)
- ATP2A2 (ATPase sarcoplasmic/endoplasmic reticulum Ca2+ transporting 2)
- ACTB (actin beta)
- PSMA3 (proteasome 20S subunit alpha 3)
- HNRNPH1 (heterogeneous nuclear ribonucleoprotein H1)
- CLTC (clathrin heavy chain)
- PCNA (proliferating cell nuclear antigen)
- FLNA (filamin A)
- PCBP1 (poly(rC) binding protein 1)
- CCT3 (chaperonin containing TCP1 subunit 3)
- RPS9 (ribosomal protein S9)
- ITGB4 (integrin subunit beta 4)
- PGD (phosphogluconate dehydrogenase)
- RPL13 (ribosomal protein L13)
- PGK1 (phosphoglycerate kinase 1)
- CCT4 (chaperonin containing TCP1 subunit 4)
- ACTN4 (actinin alpha 4)
- AHCY (adenosylhomocysteinase)
- UGDH (UDP-glucose 6-dehydrogenase)

Gene list: common interactors
